Organism: Homo sapiens
Source: Harmonizome dataset GeneSigDB Published Gene Signatures
Set type: PubMedID
Association: gene-PubMedID associations by PubMedID of publication reporting gene signature
Measurement: association by data aggregation

Genes (24):
- ACE2 (angiotensin converting enzyme 2)
- ACSM2B (acyl-CoA synthetase medium chain family member 2B)
- AKR1C1 (aldo-keto reductase family 1 member C1)
- AKR1C3 (aldo-keto reductase family 1 member C3)
- ALDH1A1 (aldehyde dehydrogenase 1 family member A1)
- AMACR (alpha-methylacyl-CoA racemase)
- APOC1 (apolipoprotein C1)
- CLDN4 (claudin 4)
- CTSC (cathepsin C)
- DNM1 (dynamin 1)
- GDA (guanine deaminase)
- GLYAT (glycine-N-acyltransferase)
- HOGA1 (4-hydroxy-2-oxoglutarate aldolase 1)
- HS3ST1 (heparan sulfate-glucosamine 3-sulfotransferase 1)
- IGFBP6 (insulin like growth factor binding protein 6)
- ITGB8 (integrin subunit beta 8)
- KCNJ15 (potassium inwardly rectifying channel subfamily J member 15)
- NIT2 (nitrilase family member 2)
- OCIAD2 (OCIA domain containing 2)
- PAPLN (papilin, proteoglycan like sulfated glycoprotein)
- RBM15B (RNA binding motif protein 15B)
- SLC6A8 (solute carrier family 6 member 8)
- ST14 (ST14 transmembrane serine protease matriptase)
- WFDC2 (WAP four-disulfide core domain 2)

Set: 14555994-Table2
Study: PMID:14555994
Link: http://genesigdb.org/genesigdb/signaturedetail.jsp?signatureId=14555994-Table2
